Gene list: MRPL43
Species: Homo sapiens
Database: Enrichr library BioPlex 2017
Set type: proteins that physically interact with the named protein or belong to its complex
Resource: http://bioplex.hms.harvard.edu/

Genes (12):
- MRPL20 (mitochondrial ribosomal protein L20)
- MRPL10 (mitochondrial ribosomal protein L10)
- MRPL4 (mitochondrial ribosomal protein L4)
- GLS (glutaminase)
- SLK (STE20 like kinase)
- MRPL47 (mitochondrial ribosomal protein L47)
- MRPL42 (mitochondrial ribosomal protein L42)
- NDUFAF5 (NADH:ubiquinone oxidoreductase complex assembly factor 5)
- MRPS30 (mitochondrial ribosomal protein S30)
- MRPL50 (mitochondrial ribosomal protein L50)
- NACC1 (nucleus accumbens associated 1)
- MRPL44 (mitochondrial ribosomal protein L44)
